Organism: Canis lupus familiaris
Source: Gene Ontology annotations
Aspect: biological process
Evidence codes: IEA electronic annotation

Genes annotated directly (1):
- SH2B3 (SH2B adaptor protein 3): involved in, IEA

Further genes annotated to more specific terms (28):
HBA DMTN PIP4K2A THPO NRROS GATA1 HBB MPIG6B ALAS1 NEMP1 HBM VPS33B SLC25A40 LOC485255 P2RX5 LOC609402 LOC100855634 ZBTB7A MED1 A0A8I3P9J1 KIT GP9 ATP6AP1 ALAS2 G6PD
ABCB10 EPO SMIM1

GO term: myeloid cell development
The process whose specific outcome is the progression of a myeloid cell over time, from its formation to the mature structure.
Identifier: GO:0061515
Parent terms: is a hemopoiesis; part of myeloid cell differentiation
Child terms with annotated genes: microglia development (1); megakaryocyte development (8); osteoclast development (2); erythrocyte development (20)
